Tamoxifen
Homo sapiens, Harmonizome dataset CTD Gene-Chemical Interactions

A stilbenoid that has formula C26H29NO. (Chemical Entities of Biological Interest Ontology, CHEBI_41774)

Link: http://ctdbase.org/detail.go?type=chem&acc=D013629
Set type: chemical
Association: gene-chemical associations by manual literature curation
Measurement: association by literature curation

Genes (296):
PPIA, MAPT, COMT, NOA1, TNF, PIK3CA, PLK1, BRCA1, PTPRO, SLC6A3, GSTA1, NOTCH1, IL4, SFPQ, MMP9, BCAR1, APOE, CCND1, EZH2, RAD51, DHX30, CKB, HSPA5, HNRNPH2, NCOA2,
ESRRG, NOS1, ATP2A1, TRPV6, LIPC, SERPINC1, GZMB, CHRNA3, MYO5A, ALB, CYP2C9, NR0B1, CYP1A2, EPOR, ATF2, SULT2A1, SST, NCOA1, PHB2, GPER1, MAPK9, TRPV1, EGFR, TGFB1, OXTR,
SLC9A3, CHRNB2, EP300, BCAR4, VEGFA, TFPI, ERBB3, CCNA2, IL1B, NR0B2, FOXA1, PRL, C3, B3GALT5, BIRC5, CHRNA4, CD36, DMBT1, ABCC2, PCNA, PPARGC1A, VDR, BCL2, CYP2E1, GNRH1,
NFKB1, MAPK12, SP3, PRF1, HSPA1A, NR5A1, PTGS2, NFKBIA, HNRNPAB, CASP7, RPS6KB1, GSK3B, ERCC2, AKT1, CHRNB4, CASP8, MMP14, LPL, NCOA6, FADD, IGFBP5, POU5F1, PSMA1, CEBPA, CYP2C8,
IGFBP3, SERPINE1, TRRAP, MMP2, GJB1, AGR2, DNMT3B, SP1, SHBG, CFLAR, PLG, TNFRSF10D, MCL1, HDAC4, RORA, TXNRD1, SOD1, LIF, PROS1, MAP2K1, PELP1, GDF15, KCNA3, GH1, F2,
PIN1, WT1, EEF1A1, ESR2, MUC1, TBX21, NAT1, TNFSF10, RBM17, IGF2, TFF1, ESRRA, RB1, HIF1A, MAPK3, POLB, IGF1, KLRC3, GFAP, CXADR, NCOA3, PARP1, BID, ESR1, CHUK,
ABCB1, GRB7, MTOR, PRKCD, MYH10, TNFRSF11B, VWF, MMP1, ABCB11, SMAD1, CASP3, GSTA2, F8, APCS, PRKCA, IL6, CYP2C19, NRIP1, FOS, SOX9, NR2F1, CDH1, TNFRSF10C, NOS2, CYP2A6,
SMAD2, MKI67, SERPINF2, CYP1B1, CAT, GPS2, KCNH2, CYP2D6, CYP3A5, IFNG, CXCR4, RBL2, ARTN, SNAI1, TOP2A, NAT2, SLC1A3, MBP, KCNMB1, LHB, CALM1, AQP9, MCM6, IFNB1, ALOX5,
GATA3, PRAME, F9, BAX, RBL1, CDC25B, MYC, STAT3, BAD, CXCL8, MAP1LC3B, TERT, SOD2, OXCT1, ADD3, BCAR3, CARM1, CYP1A1, E2F1, FASLG, CASP9, CNOT1, NELFB, HDAC1, CDK2,
PA2G4, DNMT1, ABL1, TP53, CYP17A1, SLC2A1, NFKBIB, ERBB2, KCNMA1, HNRNPH3, MGMT, CXCL10, ABCB4, GLUD1, GSTA3, LTF, AR, CCNE1, CYP2B6, SNCG, NANS, FGFR1, FSHB, H19, PRKCE,
PTH, CTNNB1, CYCS, CXCL12, MAPK14, BIK, IGFBP1, XRCC6, GSTP1, HNRNPH1, EGF, UGT1A4, PTEN, FGF2, TLE3, MAPK8, PGR, SRC, MEN1, BCL2L11, PROC, FOXL2, MAPK1, FKBPL, CYP3A4,
BCL2L1, CDKN1A, PTHLH, ILK, RELA, PPARA, BAG1, NCOR2, CAV1, NCOR1, HDAC2, SERPINA7, HRG, HSP90B1, SMAD3, NR1I2, CDKN1B, HNF4A, JUN, DEK, FOXM1
